Gene group: AP-1 transcription factor subunits
Species: Homo sapiens
Database: HGNC gene groups
Identifier: HGNC group 1258
Child terms with annotated genes: Fos transcription factor family (FOS) (4); Jun transcription factor family (JUN) (3)

Fos transcription factor family (FOS) (4):
FOSL2, FOSL1, FOSB, FOS

Jun transcription factor family (JUN) (3):
JUN, JUNB, JUND
